Organism: Homo sapiens
Source: Enrichr library Rummagene signatures
Set type: gene sets mined from supplementary tables of open-access papers
Resource: https://rummagene.com/

Labelled up (85):
RMP64, ATP8B2, NFKBIA, SEMA7A, ABRAXAS1, ADGRE2, MAP3K7CL, ADAMTS12, SSBP3, WWP2, ERF, VASN, CREB3L1, GJC1, ADAMTSL1, ROBO1, GATAD1, MAP7D3, ABL1, PLXND1, IL27RA, BMP4, WDSUB1, NISCH, TP53BP2,
ARVCF, SCCPDH, TBC1D17, MGAT3, WEE1, MAP4K3, MCM6, TP53I11, ZBTB2, PTPRE, DVL3, BCLAF3, ARSI, EPB41L4B, AHDC1, MXRA8, REM1, CDO1, SPEG, NOG, LRP5, DBN1, DSP, ARHGEF25, DMRT2,
IL18R1, AGO4, CACNB3, TMEM87B, FZD2, PCMTD1, IGSF9, TSPOAP1, TRIM63, TSPAN18, ADAMTS14, SLC44A1, MYRF, OSBPL5, CXXC5, GJB3, CCNL1, NBEAL2, ZNF532, U2SURP, PLA2G7, IL13RA1, TLR2, MTSS2, MAT2A,
TUBB3, ASIC2, RUNX1T1, SLC30A2, NCKAP5, ADGRE5, IGDCC4, DOCK6, BOC, NECTIN1

Gene list: PMC9763427-41598 2022 24790 MOESM4 ESM.xlsx-Down cAMP And Up Antigest-Unnamed 6
Study: PMC9763427
